# histone H3K9 methyltransferase activity

Organism: Canis lupus familiaris
Source: Gene Ontology annotations
Aspect: molecular function
Evidence codes: IBA biological aspect of ancestor; IEA electronic annotation

Catalysis of the reaction: S-adenosyl-L-methionine + histone H3 L-lysine (position 9) = S-adenosyl-L-homocysteine + histone H3 N6-methyl-L-lysine (position 9). This reaction is the addition of up to three methyl groups to the lysine residue at position 9 of the histone H3 protein.

Genes annotated directly (3):
- EHMT2 (euchromatic histone lysine methyltransferase 2): enables, IBA; IEA
- SETDB1 (SET domain bifurcated histone lysine methyltransferase 1): enables, IBA; IEA
- SETDB2 (SET domain bifurcated histone lysine methyltransferase 2): enables, IBA; IEA

Genes annotated directly: enables, IEA (8):
ASH1L, EHMT1, PRDM16, PRDM2, PRDM8, SETD5, SUV39H1, SUV39H2

Identifier: GO:0046974
Synonyms: histone H3K9 methylase activity; histone lysine N-methyltransferase activity (H3-K9 specific); histone methylase activity (H3-K9 specific); histone methyltransferase activity (H3-K9 specific); histone-H3K9 methyltransferase activity
Parent terms: is a protein-lysine N-methyltransferase activity; is a histone H3 methyltransferase activity
Child terms with annotated genes: histone H3K9me2 methyltransferase activity (2); histone H3K9 monomethyltransferase activity (3); histone H3K9 trimethyltransferase activity (1)
